Hypersensitivity vasculitis
Homo sapiens, Enrichr library Rare Diseases AutoRIF Gene Lists

Set type: genes associated with a disease
Resource: https://amp.pharm.mssm.edu/geneshot/

Genes (184):
ABR, ACE, ACR, ADO, AFP, AGA, AGT, AHR, AIP, ANG, APC, APCS, APOE, APP, ARC, BAD, BCR, BOLL, BPI, C2, C3, C4A, C4B, C5, C6,
C7, C9, CAD, CAPS, CAPS2, CAST, CCL2, CCL21, CCL5, CD14, CD19, CD1A, CD2, CD34, CD36, CD4, CD5, CD52, CD55, CD68, CD69, CD79A, CD81, CFI, CFP,
CGN, CHIA, CIC, COIL, COMT, CRP, CTLA4, CTSG, CX3CL1, CX3CR1, CXCL1, CXCL13, CXCL2, CYP19A1, DNASE1, DR1, EED, EGFR, EIF4E, EIF4EBP1, EPCAM, ERBB2, FAS, FER, FES,
FIP1L1, FOXP3, FRY, G6PD, GAL, GALE, GAN, GAS6, GCA, GPI, GRP, HAND1, HBA1, HLA-A, HLA-B, HLA-DRB1, HMGB1, HP, HPRT1, ICAM1, IL10, IL13, IL17C, IL18, IL1RN,
INA, INHA, IRF1, ITCH, IVD, JAK2, KIT, KL, KY, LAT, LDLR, LEP, LEPR, LGALS3, LOX, LTA, LUM, MAG, MAK, MAL, MARCO, MARK2, MAZ, MBP, MC1R,
MCC, MICA, MIF, MOK, MPI, MPO, MSC, MSN, MTOR, NAPA, NAPB, NLRP3, NMS, NODAL, NRL, NTS, PDGFRA, PGD, PML, POLE, POMC, PPL, PTGS2, PTX3, RAG1,
REN, RHO, RO60, S100A12, S100A8, S100A9, SELL, SERPING1, SMS, SNRPF, SNRPN, SPR, SRI, SRL, SSB, STAR, TG, TGFB1, TLR2, TNF, TNFRSF12A, TNFRSF1A, TNFRSF4, TNFSF11, TNFSF12,
TNFSF13B, TNFSF4, TNN, TPO, TRPM2, TST, TTPA, UBC, VWF
